Organism: Mus musculus
Source: miEAA, TransmiR Transcription factors precursor

microRNAs (1):
mmu-mir-6236

microRNA set: Kdm3a
